Organism: Canis lupus familiaris
Source: Gene Ontology annotations
Aspect: molecular function
Evidence codes: IBA biological aspect of ancestor; IEA electronic annotation

Genes annotated directly (3):
- DRD4: enables, IBA; IEA
- DRD3: enables, IBA; IEA
- DRD2: enables, IBA; IEA

GO term: dopamine neurotransmitter receptor activity, coupled via Gi/Go
Combining with the neurotransmitter dopamine and activating adenylate cyclase via coupling to Gi/Go to initiate a change in cell activity.
Identifier: GO:0001591
Parent terms: is a dopamine neurotransmitter receptor activity
